Organism: Mus musculus
Source: DIANA-TarBase v9 (part 1 of 2)

Targets supported by HITS-CLIP (2454):
0610030E20Rik, 1110002E22Rik, 1700066M21Rik, 2610528J11Rik, 2900026A02Rik, A130010J15Rik, A1cf, Aak1, Aass, Abat, Abca1, Abca2, Abca5, Abca6, Abcb7, Abcc1, Abcc10, Abcc3, Abcg1, Abcg2, Abhd10, Abhd13, Abhd14b, Abhd17b, Abhd2,
Abhd5, Abl2, Abraxas2, Abtb1, Acaa1b, Acad11, Acadsb, Acap2, Acbd3, Acer3, Aco1, Acox2, Acsf2, Acsl1, Acsl5, Acsm1, Acsm5, Acvr1b, Acvr2a, Adamts16, Adamts4, Adamts5, Adamtsl3, Adarb1, Adcy7,
Add3, Adgra3, Adgre5, Adgrg1, Adgrg6, Adh4, Adk, Adnp2, Ado, Adora1, Adora2b, Adpgk, Adprm, Adrb2, Adtrp, Aebp2, Afap1l2, Aff1, Aftph, Agfg2, Aggf1, Agl, Ago1, Ago3, Agpat3,
Agt, Agxt2, Ahctf1, Ahdc1, Ahi1, Ahnak2, Ahr, Ahsg, AI182371, AI597479, Akap1, Akap10, Akap13, Akap5, Akip1, Akr1c14, Alb, Aldh16a1, Aldh1a1, Aldh1a7, Aldh1l1, Aldh1l2, Aldh3a2, Aldh6a1, Aldh7a1,
Aldh8a1, Aldob, Aldoc, Alg11, Alg3, Alg9, Alox5, Als2, Alyref2, Ambra1, Amer1, Ammecr1, Ammecr1l, Ampd3, Amy1, Anapc11, Anapc7, Angpt1, Ankhd1, Ankib1, Ankle2, Ankrd27, Ankrd52, Anks1, Anxa8,
Ap3s2, Apaf1, Apba3, Apbb3, Apex2, Apoa1, Apoa2, Apob, Apoh, Apon, Apool, Appl1, Aqp1, Aqp11, Aqp5, Aqp9, Arel1, Arfgef2, Arhgap11a, Arhgap19, Arhgap42, Arhgap45, Arhgef1, Arhgef10, Arhgef10l,
Arhgef12, Arhgef19, Arhgef3, Arhgef5, Arid1a, Arid1b, Arid2, Arid3a, Arid3b, Arid4a, Arid4b, Arid5b, Ark2n, Arl10, Arl15, Arl4a, Arl4c, Arl5a, Arl5b, Armc1, Arpin, Arpp21, Arrdc3, Arrdc4, Asb5,
Asb7, Asb8, Ascc2, Ascc3, Asf1b, Asgr1, Asgr2, Ash1l, Asl, Aspa, Aspdh, Atad2b, Ate1, Atf6, Atf7, Atf7ip, Atg13, Atg14, Atg2a, Atg2b, Atg3, Atg4c, Atg7, Atg9a, Atm,
Atmin, Atosa, Atp11b, Atp11c, Atp13a1, Atp2b4, Atp6v0a2, Atp6v0e, Atp7a, Atp7b, Atp8b1, Atr, Atrn, Atxn1, Atxn1l, Atxn3, Atxn7, Avl9, Azgp1, B4galt5, B4galt6, B4galt7, Babam2, Bacc1, Bach2,
Baz1a, Baz2a, Bbc3, Bbs10, Bbs9, Bbx, BC005561, Bcar3, Bcat2, Bche, Bckdhb, Bcl2l11, Bcl7a, Bcl9, Bcr, Bdp1, Bhlhe40, Bhlhe41, Bicc1, Bicd2, Bicra, Bid, Birc2, Bkgd, Bloc1s6,
Bltp3a, Bltp3b, Blzf1, Bmal1, Bmf, Bmp2k, Bmper, Bod1l, Bptf, Braf, Brap, Brd10, Brd7, Bri3bp, Brpf3, Brwd3, Btaf1, Btbd7, Btg1, Btg2, Bysl, C130074G19Rik, C1galt1, C1galt1c1, C1qa,
C1qtnf3, C2, C2cd2, C2cd2l, C3, C4b, C8b, C9orf72, Cacna1s, Cacnb1, Cacng1, Cacul1, Cad, Camk2a, Camta2, Cand2, Cant1, Cap2, Capn5, Capn8, Card10, Caskin2, Casp6, Castor2, Casz1,
Cav3, Cavin4, Cbfa2t2, Cbfa2t3, Cbs, Cbx2, Ccar2, Ccdc117, Ccdc181, Ccdc191, Ccdc43, Ccdc6, Ccdc71, Ccdc88c, Ccn4, Ccnc, Ccnd1, Ccnd2, Ccne2, Ccnf, Ccnk, Ccnl1, Ccnt1, Ccnt2, Ccr5,
Cd2ap, Cdan1, Cdc14a, Cdc25a, Cdc37l1, Cdc42bpg, Cdc50b, Cdc73, Cdca7l, Cdh13, Cdh15, Cdin1, Cdk12, Cdk14, Cdk18, Cdk19, Cdk6, Cdo1, Ceacam1, Cebpa, Cebpg, Cebpz, Cecr2, Celf1, Celf2,
Cemip2, Cenpe, Cenpf, Cenpi, Cep104, Cep162, Cep170b, Cep350, Cep68, Cep85l, Cercam, Cerk, Cert1, Ces1b, Ces1c, Ces1d, Ces1f, Ces2a, Ces3a, Ces3b, Cfap97, Cfi, Cgas, Cgnl1, Chd1,
Chd2, Chd6, Chd7, Chdh, Chic2, Chkb, Chmp1b2, Chpt1, Chrnb1, Chrnd, Chrng, Chst15, Chst3, Chsy1, Chuk, Cib1, Cideb, Cipc, Clcn2, Cldn1, Cldn12, Clk2, Clk3, Clmn, Cln8,
Clock, Cluh, Cmklr1, Cmtm4, Cmtm8, Cmtr1, Cmtr2, Cnksr3, Cnot3, Cnot4, Cnot6l, Cnst, Cntrl, Coa5, Cobll1, Coil, Col25a1, Copg2, Cp, Cpb2, Cpeb1, Cpeb2, Cpeb3, Cplane1, Cpn2,
Cpped1, Cps1, Cramp1, Crat, Creb1, Creb3l2, Creb3l3, Crebbp, Crebl2, Crebrf, Crebzf, Creg1, Crot, Cry2, Cryz, Cspg4, Csrnp1, Csrp3, Cstf2, Cstf2t, Cstf3, Ctdspl2, Ctns, Ctsc, Ctss,
Cttnbp2nl, Ctxnd1, Cul5, Cux1, Cxadr, Cxcl2, Cxxc5, Cyb561d1, Cybc1, Cyfip1, Cyld, Cyp1a2, Cyp27a1, Cyp2c29, Cyp2c68, Cyp2e1, Cyp2j5, Cyp2u1, Cyp39a1, Cyp4a10, Cyp4a14, Cyp4f13, Cyp7a1, Cyp8b1, D5Ertd579e,
Daam2, Dapk2, Dbr1, Dbt, Dcaf1, Dcaf10, Dcaf11, Dcaf13, Dcaf17, Dchs1, Dcp1a, Dcp2, Dcun1d2, Ddi2, Ddx18, Ddx39a, Ddx46, Decr1, Decr2, Defb41, Dennd10, Dennd1b, Dennd4a, Dennd4c, Dennd5b,
Dennd6a, Depdc1b, Deptor, Desi2, Dgat2, Dgkd, Dgkh, Dhrs3, Dhrs7b, Dhx32, Dhx33, Dhx36, Dhx37, Diaph1, Diaph2, Dido1, Dip2b, Dipk2a, Dis3l, Dlc1, Dmpk, Dmxl1, Dnaaf10, Dnaja3, Dnajb14,
Dnajb4, Dnajb9, Dnajc1, Dnajc11, Dnajc16, Dnajc3, Dnal1, Dnmbp, Dnmt3a, Dock10, Dock5, Dock6, Dohh, Dolk, Dolpp1, Dop1b, Dot1l, Dpagt1, Dpm1, Dpp9, Dpy19l1, Dpy19l4, Dpyd, Dpys, Dr1,
Drp2, Dse, Dsg2, Dstyk, Dtl, Dtna, Dtx4, Dusp11, Dusp16, Dusp2, Dusp22, Dusp5, Dusp7, Dym, Dyrk1a, Dyrk2, E130308A19Rik, E2f5, E2f8, Eaf1, Ebag9, Ebna1bp2, Ecd, Echdc1, Eda2r,
Edc3, Edem1, Edem2, Edem3, Edn1, Edrf1, Eea1, Eefsec, Efnb1, Egfr, Egr3, Ehbp1l1, Ehd3, Ehmt1, Eif1ax, Eif2ak1, Eif2b4, Eif2d, Elavl1, Elf1, Elf2, Elf4, Elk1, Elk4, Ell,
Elmod2, Eln, Emc1, Emc6, Emc7, Eml6, Eng, Enoph1, Enox2, Entpd5, Entpd6, Entpd7, Eogt, Ep400, Epas1, Epb41, Epb41l4b, Epb41l5, Epc1, Epg5, Epha2, Epha4, Ephb2, Ephb6, Ephx2,
Erbb3, Ercc2, Ercc5, Erf, Erlin1, Erlin2, Ern1, Ero1a, Esf1, Esrp2, Etfdh, Etnk2, Etnppl, Ets1, Etv3, Evi5, Exoc2, Exoc6, Exoc6b, Extl2, Eya3, Eya4, Ezr, F13b, F9,
Fads6, Faf1, Fah, Fam107a, Fam117b, Fam124a, Fam133b, Fam135a, Fam13c, Fam168a, Fam20a, Fam20b, Fam219b, Fam222b, Fam53b, Fam76b, Fam8a1, Fam98a, Farsa, Fat1, Fbxl14, Fbxl20, Fbxl3, Fbxo3, Fbxo30,
Fbxo34, Fbxo42, Fbxw7, Fcgr2b, Fcho2, Fdx1, Fech, Fem1c, Ferry3, Fez2, Fgb, Fgd6, Fgfr1op2, Fgfr2, Fgfr3, Fgg, Fggy, Fhip1a, Fhip2a, Filip1, Fitm2, Fiz1, Fjx1, Fkbp15, Fktn,
Flrt2, Flvcr1, Fmn1, Fmo2, Fmo5, Fn3krp, Fnbp4, Fndc1, Fndc3a, Fnip1, Fnip2, Fos, Foxc1, Foxf2, Foxj2, Foxj3, Foxk1, Foxo1, Foxo3, Foxp1, Foxq1, Fpgs, Fpgt, Frmpd1, Frrs1,
Frs2, Fst, Fundc1, Furin, Fzd5, Fzd6, Fzd7, G2e3, Gabpa, Gale, Galnt2, Galnt7, Galt, Gamt, Gan, Garre1, Gas2l1, Gas6, Gata3, Gatad2b, Gatd1, Gba2, Gbp7, Gc, Gcc2,
Gch1, Gck, Gckr, Gclc, Gcnt2, Gcnt4, Gdap2, Gemin5, Gfi1, Gfm1, Gfm2, Gga3, Ggact, Gins1, Gjb2, Gjb3, Gjc1, Gk, Glcci1, Glce, Gldc, Gli3, Glis2, Glt28d2, Glul,
Glyctk, Gm20503, Gm20547, Gm28043, Gm37240, Gm43738, Gm49380, Gm49394, Gm4952, Gm49804, Gmcl1, Gmeb2, Gna13, Gne, Gnmt, Gnpnat1, Golga1, Golga3, Golga5, Golgb1, Gon4l, Gpalpp1, Gpam, Gpatch2, Gpatch8,
Gpbp1l1, Gpd1, Gpd1l, Gphr, Gpld1, Gpn3, Gpr107, Gpr137, Gpr137b, Gpr146, Gpr157, Gpr63, Gprasp3, Gprc5b, Gprc5c, Gprin3, Gramd1b, Gramd2b, Gramd4, Grhpr, Grpel1, Grtp1, Gse1, Gss, Gsta3,
Gstk1, Gstz1, Gtf2e1, Gtf2h4, Gtf3c2, Gtf3c3, Gtf3c4, Gtpbp2, Gtpbp4, Gucd1, Gulo, Gvin1, Gxylt1, Gys1, Gys2, Gzf1, Gzmb, H1f3, H2-Eb1, H2-Q10, H2-T23, H2ac7, H2bc3, H4c14, H6pd,
Habp4, Hacl1, Hadhb, Hao1, Hapstr1, Haus3, Hc, Hcar2, Hcfc2, Hdac4, Hdhd2, Heatr1, Heatr5a, Heatr5b, Hectd3, Heg1, Helz, Helz2, Hexim1, Hgd, Hgs, Hibadh, Hic2, Hid1, Hif1an,
Hinfp, Hipk1, Hipk2, Hira, Hivep2, Hjv, Hk2, Hmbs, Hmg20a, Hmgcs2, Hmgxb3, Hnf4a, Hnrnpll, Homer1, Hook3, Hoxa1, Hoxa10, Hoxa11, Hoxc10, Hoxc11, Hoxc5, Hoxc8, Hr, Hrc, Hrg,
Hs2st1, Hsd17b13, Hsd3b3, Hsdl2, Hsf2, Hspa13, Htatsf1, Htt, Hvcn1, Hyal2, Hycc1, Hycc2, Hypk, Ibtk, Icmt, Id1, Ide, Iffo2, Ifngr2, Ift52, Ift70b, Igdcc4, Igf1, Igf1r, Igfbp1,
Igfbp7, Igfn1, Igsf10, Igsf8, Ikbke, Ikzf5, Il11ra1, Il15ra, Il17ra, Il17rb, Il1b, Il1r1, Il2rb, Il6ra, Ilrun, Immp2l, Impa1, Inava, Ing4, Ing5, Inhbb, Inhca, Inmt, Ino80, Ino80d,
Inpp4b, Insig2, Insr, Ints1, Ints12, Ints14, Ints2, Ints6, Ints7, Ints8, Ip6k3, Ipo11, Ipp, Ippk, Iqcb1, Iqcc, Iqgap2, Iqsec1, Iqsec2, Irak2, Irf2, Irf2bp2, Irgq, Irs1, Irs2,
Irx3, Itch, Itgb3, Itgb6, Itih1, Itih3, Itpk1, Itpkb, Itpkc, Itpr1, Itprid2, Itprip, Itpripl2, Itsn2, Iws1, Jade1, Jade3, Jam2, Jam3, Jcad, Jph1, Jrkl, Jun, Kansl1, Kat2b,
Kat5, Kat6a, Katnal1, Katnbl1, Kbtbd11, Kcmf1, Kcnj2, Kcnk5, Kcnn2, Kcnn4, Kctd13, Kctd2, Kdm3a, Kdm4c, Kdm5a, Kdm6a, Kdm6b, Kdm7a, Kdsr, Khk, Khnyn, Kif13a, Kif16b, Kif20b, Kif21b,
Kif24, Kit, Klf10, Klf13, Klf15, Klf4, Klf5, Klf9, Klhdc7a, Klhdc8a, Klhl28, Klhl3, Klhl30, Klhl31, Klhl41, Klhl5, Kmo, Kmt2a, Kmt2b, Kmt2c, Kmt2d, Kmt2e, Kmt5b, Knop1, Kpna4,
Krit1, Krt10, Krt80, Ksr1, Kyat1, Kyat3, Kynu, L2hgdh, L3mbtl2, Lactb2, Lad1, Lama5, Large1, Larp4, Lats1, Lats2, Lbp, Lbr, Lcat, Lcor, Lcorl, Lcp2, Ldaf1, Ldah, Ldb3,
Ldhd, Ldlrad3, Ldlrad4, Lect2, Lef1, Lemd3, Leng8, Letm1, Lfng, Lgr4, Lhfpl2, Lig3, Lims2, Lipg, Lipt1, Lmbr1l, Lmbrd1, Lmf1, Lmln, Lmo7, Lmod3, Lmtk2, Lnx2, Lonrf1, Lpar4,
Lpin1, Lpin2, Lpl, Lpp, Lrch1, Lrch2, Lrch4, Lrif1, Lrig3, Lrp10, Lrp4, Lrp5, Lrrc3, Lrrc32, Lrrc8a, Lrrc8b, Lrrc8c, Lrrk1, Lsm6, Ltn1, Luzp1, Lvrn, Ly6d, Lyst, Macir,
Mad2l1, Mafg, Mafk, Magi3, Magt1, Maml1, Maml2, Man1a, Man1a2, Man1c1, Man2a2, Maob, Map2k7, Map3k1, Map3k14, Map3k2, Map3k20, Map3k5, Map4k5, Map7, Mapk1ip1l, Marco, Marf1, Mark2, Mast4,
Mat1a, Mau2, Mavs, Mbd6, Mbl1, Mboat7, Mbtd1, Mbtps2, Mccc1, Mcm3ap, Mcu, Mdfic, Mdn1, Mecom, Mecp2, Med1, Med12, Med13, Med13l, Med14, Med16, Med17, Med25, Med4, Mef2d,
Megf10, Megf9, Meis2, Melk, Mesd, Met, Metap1, Mettl3, Mex3d, Mfap3, Mfhas1, Mfsd11, Mfsd12, Mfsd2a, Mgam, Mgat2, Mgat5, Mgll, Mia2, Mical1, Mical2, Mical3, Mideas, Mief1, Mier3,
Mif4gd, Mims1, Mindy1, Mindy2, Minpp1, Mis18a, Mknk1, Mlh1, Mllt10, Mllt6, Mlxipl, Mms19, Mmut, Mn1, Mnt, Mob2, Mocos, Mon1b, Mon2, Morc2a, Morc3, Mosmo, Mospd2, Mpdz, Mphosph9,
Mpi, Mpv17l, Mpzl2, Mras, Mreg, Mrgprf, Mrpl37, Mrpl4, Mrps22, Mrps27, Mrps30, Mrps31, Mrs2, Mrtfa, Mrtfb, Msantd4, Msi2, Msl2, Mst1, Mtf1, Mtf2, Mtfr1l, Mtmr1, Mtmr10, Mtmr12,
Mto1, Mtor, Mtss1, Mtss2, Mttp, Mtx1, Mug1, Mug5, Musk, Mvp, Mxd1, Mxd4, Myb, Mybph, Myf5, Myh3, Myh7, Myl6b, Mylip, Mylk, Mylk4, Mylpf, Mymk, Mynn, Myo10,
Myo18a, Myo19, Myo1e, Myo5b, Myod1, Myom2, Myorg, Myrf, N4bp1, N4bp2, Naa25, Naa60, Nacc2, Nadk, Nags, Naif1, Napg, Narf, Nat8f2, Natd1, Nav2, Nbea, Nbeal1, Nbl1, Ncapg,
Nceh1, Nckap5l, Ncoa1, Ncoa2, Ncoa3, Ncoa5, Ncoa6, Ncor2, Ndrg2, Ndufaf4, Neb, Nectin1, Nectin2, Nectin3, Nek1, Nek6, Nek7, Nelfa, Nemp1, Nfat5, Nfatc2ip, Nfia, Nfib, Nfkbib, Nfs1,
Nfya, Ngef, Ngly1, Nherf1, Nhlrc3, Nhs, Nhsl3, Nin, Nit1, Nkapd1, Nkiras2, Nkrf, Nlrc5, Nlrp6, Nnmt, Noc4l, Nod1, Nol10, Nol9, Nom1, Nosip, Notch1, Notch3, Npat, Npnt,
Npr2, Nqo2, Nr0b2, Nr1d1, Nr1d2, Nr2f6, Nr4a1, Nr6a1, Nrap, Nrde2, Nsrp1, Nsun4, Nt5dc3, Nuak1, Nudt19, Nudt2, Nudt5, Nudt7, Numb, Nup133, Nup214, Nup98, Nvl, Obscn, Obsl1,
Oga, Ogfod1, Orc5, Osbpl11, Osbpl1a, Osbpl3, Osgin1, Osgin2, Osm, Ostm1, Otc, Otud1, Otud4, Otud5, Otud7b, Oxa1l, Oxsr1, P2rx4, P2ry10, P2ry2, P4ha2, Pabir1, Pafah2, Pak2, Pakap,
Pald1, Pals1, Pan2, Pan3, Pank1, Pank2, Paqr9, Parg, Parn, Patl1, Patz1, Paxbp1, Pbld1, Pbld2, Pbx3, Pcbd1, Pccb, Pcdh1, Pcdh19, Pcdhb22, Pcdhga12, Pcgf3, Pcgf6, Pck1, Pcnx1,
Pcnx3, Pcsk7, Pdcd11, Pdcd4, Pdcl, Pde1b, Pde3a, Pde4b, Pde4d, Pde5a, Pdgfb, Pdhx, Pdk1, Pdk2, Pdlim4, Pdp1, Pdp2, Pds5b, Pdxk, Pdzd8, Pdzk1, Pdzrn3, Peak1, Peli2, Pelp1,
Per1, Per3, Perp, Pex11b, Pex12, Pex16, Pex2, Pgap1, Pggt1b, Pgs1, Phaf1, Phc3, Phf20l1, Phf6, Phf8, Phkb, Phlda1, Phospho1, Phrf1, Phtf2, Phyhd1, Pias1, Pias4, Pigc, Pigm,
Pign, Pigq, Pik3c2a, Pik3ca, Pik3ip1, Pik3r1, Pikfyve, Pim1, Pim3, Pip4p2, Pipox, Pisd, Pitx2, Pkd1, Pknox2, Pkp1, Pkp4, Pla1a, Pla2g6, Plagl2, Plau, Plce1, Plcxd2, Pld1, Plek,
Plekha2, Plekha8, Plekhf2, Plekhh1, Plekhm1, Plg, Plod2, Plpbp, Plpp3, Plpp5, Plpp7, Plxna2, Plxnb1, Plxnd1, Pm20d1, Pmaip1, Pmm2, Pmpcb, Pnma8b, Pno1, Pnp, Pogk, Pogz, Pold3, Pole4,
Polg, Polr1a, Polr1b, Polr3c, Polr3f, Pom121, Pomk, Pomt2, Pon2, Popdc1, Pou2f1, Ppara, Pparg, Ppargc1b, Ppfia1, Pphln1, Pphln1-ps1, Ppif, Ppil4, Ppm1f, Ppm1k, Ppp1r15b, Ppp1r3c, Ppp1r9b, Ppp2r1b,
Ppp2r3a, Ppp4r3a, Ppp4r3b, Pprc1, Ppt2, Pptc7, Prdm11, Prdm2, Prdm4, Prelp, Prep, Prex1, Prickle3, Prkaa1, Prkab2, Prlr, Prmt2ip, Prmt7, Proc, Prorsd1, Pros1, Proser1, Proser3, Prpf39, Prpf4b,
Prr14l, Prrc1, Prss8, Prtg, Psen2, Psme2b, Psme3ip1, Psmf1, Psmg1, Pstk, Pstpip2, Ptcd3, Ptch1, Ptdss1, Pter, Ptges2, Ptgs2, Ptpn14, Ptpn21, Ptpn4, Ptprb, Pura, Pvr, Pwwp2a, Pxylp1,
Pygl, Qki, Qser1, Qtrt2, Rab11fip1, Rab11fip5, Rab21, Rab22a, Rab27b, Rab32, Rab38, Rab3gap1, Rab3gap2, Rab8b, Rabepk, Rabggta, Rac2, Rad51, Rad54l2, Rai1, Ralbp1, Ralgapa2, Ralgps2, Ranbp9, Rap1gap2,
Rap2b, Rap2c, Rapgef2, Rara, Rarres2, Rars2, Rasa2, Rasa3, Rasgrp1, Rasgrp3, Rasl11b, Rassf3, Rassf5, Rassf8, Raver1, Rb1, Rbbp6, Rbl1, Rbl2, Rbm12b2, Rbm14, Rbm15b, Rbm20, Rbm24, Rbm26,
Rbm33, Rbm41, Rbm45, Rbm47, Rbm7, Rbms3, Rbmx, Rbp4, Rbpms2, Rc3h1, Rcbtb1, Rcbtb2, Rchy1, Rcor1, Rdh5, Rdh7, Reck, Rel, Reln, Relt, Rem1, Resf1, Rest, Retreg1, Retsat,
Rexo1, Rffl, Rfx1, Rfx3, Rfx7, Rgl2, Rgma, Rgn, Rgp1, Rgs12, Rhbdd1, Rhbdd2, Rhbdf1, Rhno1, Rhobtb1, Rhobtb2, Rhobtb3, Ric1, Rictor, Rida, Rif1, Rin3, Rint1, Ripk1, Rlf,
Rmnd5a, Rnf103, Rnf111, Rnf115, Rnf13, Rnf138, Rnf139, Rnf141, Rnf144b, Rnf145, Rnf150, Rnf167, Rnf168, Rnf169, Rnf185, Rnf19a, Rnf216, Rnf217, Rnf44, Rngtt, Rnmt, Rnpep, Rnpepl1, Ro60, Robo1,
Rock1, Rock2, Rora, Rpap1, Rpgrip1l, Rpp14, Rprd1a, Rprd1b, Rprd2, Rps19bp1, Rps6kb1, Rptor, Rrad, Rras2, Rreb1, Rrp12, Rrp8, Rsbn1l, Rsf1, Rslcan18, Rspry1, Rsrc1, Rtl10, Rtp3, Runx2,
Rusc2, Rwdd4a, Ryr1, Ryr3, S100a16, S1pr1, Sack1h, Sacs, Safb2, Sall1, Samd4, Samtor, Sap30, Sardh, Sart1, Sash1, Satb1, Satb2, Scaf4, Scamp2, Scly, Scn5a, Scnn1a, Scrn2, Scyl3,
Sdad1, Sds, Sec14l2, Sec16a, Sec23ip, Sec24a, Sec24b, Secisbp2l, Sel1l, Selenoi, Selenop, Sema3a, Sema3b, Sema3e, Sema4b, Sema4c, Sema6a, Sema6d, Sema7a, Senp1, Senp2, Senp5, Senp8, Sephs1, Sephs2,
Septin8, Serinc2, Serinc5, Serpina10, Serpina1b, Serpina1c, Serpina3k, Serpina3m, Serpinb1a, Serpine1, Serpinf2, Serping1, Sertad2, Sertad3, Sertad4, Sesn2, Sesn3, Setbp1, Setd1a, Setd1b, Setd2, Setdb1, Sf3b5, Sft2d2, Sgk1,
Sgk3, Sgms2, Sh3bgrl2, Sh3bp2, Sh3d19, Sh3rf1, Shcbp1, Shroom3, Shroom4, Sidt2, Sik1, Sik2, Sike1, Sipa1l3, Sirt1, Six4, Ska2, Skap2, Skic3, Skil, Slain1, Slain2, Slc10a1, Slc10a7, Slc11a2,
Slc12a2, Slc12a6, Slc12a7, Slc16a1, Slc16a10, Slc16a12, Slc16a2, Slc16a3, Slc17a3, Slc17a5, Slc19a2, Slc20a2, Slc22a15, Slc22a23, Slc23a2, Slc24a3, Slc25a10, Slc25a13, Slc25a15, Slc25a16, Slc25a23, Slc25a27, Slc25a28, Slc25a32, Slc25a33,
Slc25a37, Slc25a46, Slc27a2, Slc27a5, Slc2a2, Slc30a1, Slc30a4, Slc30a5, Slc30a6, Slc30a7, Slc31a1, Slc31a2, Slc35a1, Slc35a5, Slc35b4, Slc35d1, Slc35d2, Slc35g1, Slc35h1, Slc38a3, Slc38a6, Slc39a13, Slc39a14, Slc39a3, Slc39a9,
Slc3a1, Slc41a1, Slc41a2, Slc45a4, Slc46a3, Slc49a3, Slc4a7, Slc5a3, Slc68a1, Slc6a12, Slc6a13, Slc6a8, Slc6a9, Slc71a2, Slc7a2, Slc7a6, Slc8b1, Slco2a1, Slco2b1, Slco5a1, Slf1, Slk, Slmap, Smad1, Smad3,
Smad5, Smad9, Smarca2, Smarcad1, Smarcd1, Smg1, Smg6, Smg9, Smim10l1, Smim12, Smoc1, Smpd2, Smtn, Smug1, Smurf1, Smurf2, Smyd5, Snapc5, Snip1, Snn, Snta1, Sntb2, Snx13, Snx14, Snx16,
Snx18, Snx19, Snx27, Snx33, Snx7, Soat1, Sobp, Socs3, Socs4, Sorbs2, Sorcs2, Sos1, Sos2, Sowahc, Sox6, Spata2, Speg, Spen, Spire1, Sppl2a, Sppl2b, Spr, Spred1, Spred2, Sprtn,
Spry1, Spty2d1, Sqor, Srcap, Srd5a1, Srd5a3, Srek1, Srek1ip1, Srfbp1, Srgap1, Srgap2, Srpx2, Srr, Srrm4, Ss18l2, Ssh1, Ssh2, Ssx2ip, St3gal1, St6galnac4, St7, Stab2, Stac2, Stag1, Stam2,
Stard13, Stard5, Stat1, Stat5b, Stbd1, Steap2, Steap4, Stil, Stim2, Sting1, Stk17b, Stk35, Stk4, Stk40, Ston2, Stradb, Strn, Stx16, Stx17, Stxbp5, Suclg1, Suclg2, Suco, Sugp1, Sulf1,
Sult1b1, Sult1d1, Suox, Supt20, Susd6, Svil, Swap70, Syne3, Synj2, Synpo2, Sypl1, Sytl2, Syvn1, Tab3, Tacc1, Tacc2, Tada2b, Taf1b, Taf2, Taf4, Taf5, Tafazzin, Taok3, Tapt1, Tasor,
Tasor2, Tat, Tatdn2, Tbc1d1, Tbc1d10a, Tbc1d10b, Tbc1d13, Tbc1d16, Tbc1d17, Tbc1d25, Tbc1d8, Tbc1d8b, Tbccd1, Tbcel, Tbl1xr1, Tbp, Tbrg4, Tbx1, Tbx18, Tbx3, Tcaim, Tcf7l2, Tcn2, Tcp11l2, Tdo2,
Tdrd3, Tead1, Tead3, Tead4, Tent4a, Tent4b, Tent5a, Terf1, Terf2, Tet1, Tet2, Tet3, Tfam, Tfe3, Tfpi, Tfr2, Tgfb2, Tgfbr1, Tgfbr3, Tgm2, Tgoln1, Tgs1, Thap12, Thap2, Thbd,
Thnsl1, Thoc1, Thoc2, Thumpd1, Tiam1, Tiam2, Tie1, Tigd5, Timcc, Timd2, Tiparp, Tiprl, Tirap, Tjp1, Tjp2, Tlcd4, Tle3, Tln2, Tlnrd1, Tm6sf2, Tmbim1, Tmcc1, Tmed5, Tmem106b, Tmem120a,
Tmem120b, Tmem127, Tmem128, Tmem131, Tmem131l, Tmem135, Tmem161b, Tmem168, Tmem175, Tmem182, Tmem184c, Tmem185b, Tmem205, Tmem243, Tmem245, Tmem248, Tmem260, Tmem263, Tmem268, Tmem37, Tmem39a, Tmem45a, Tmem60, Tmem63a, Tmem64,
Tmem69, Tmem70, Tmem87a, Tmf1, Tmod1, Tmtc3, Tnfaip3, Tnfrsf1b, Tnfrsf22, Tnnc1, Tnnt1, Tnpo1, Tnrc6b, Tnrc6c, Tns1, Tob1, Tob2, Toe1, Togaram1, Top3a, Tor2a, Tox4, Tpcn1, Tpra1, Tram2,
Trappc11, Trib1, Trim16, Trim24, Trim26, Trim27, Trim33, Trim41, Trim55, Trim72, Trim8, Trio, Trip11, Trmo, Trmt1, Trmt10a, Trmt1l, Trmt6, Trp53inp1, Trp63, Trps1, Tsc22d2, Tshz1, Tshz3, Tsku

microRNA: mmu-miR-7a-5p
